Organism: Homo sapiens
Source: Harmonizome dataset NURSA Protein Complexes
Set type: protein complex
Association: protein-protein complex associations by identification of protein in complex recovered using IP-MS
Measurement: protein complex by immuno-precipitation followed by mass spectrometry

Genes (36):
GLDN, HSPA8, TUBB4B, GOLGA4, NECTIN2, HNRNPU, APCDD1, ATP6V1E1, HSPA1B, TBK1, HSPA5, TRIM39, TNNI2, CPD, ACTG1, ACTG2, RB1, TUBB, DERA, DARS1, TUBA1C, MAP4K1, E2F1, TUBB2A, LRIG1,
SHMT2, EEF1A1, PRKAR2A, HSPB1, HSPA6, TUBA3E, TUBB6, HSPA2, ITIH2, LTK, TFDP1

Set: BL702 (TBK1)
